microRNA set: meiotic nuclear membrane microtubule tethering complex (GO:0034993)
Species: Mus musculus
Database: miEAA, GO Annotations indirect mature

microRNAs (26):
mmu-miR-1194, mmu-miR-129-1-3p, mmu-miR-129-2-3p, mmu-miR-15a-5p, mmu-miR-181a-5p, mmu-miR-181b-5p, mmu-miR-181c-5p, mmu-miR-181d-5p, mmu-miR-1971, mmu-miR-1981-5p, mmu-miR-208a-5p, mmu-miR-24-3p, mmu-miR-3087-3p, mmu-miR-3110-5p, mmu-miR-344b-3p, mmu-miR-3470a, mmu-miR-3470b, mmu-miR-425-5p, mmu-miR-494-3p, mmu-miR-5098, mmu-miR-5125, mmu-miR-539-5p, mmu-miR-679-5p, mmu-miR-693-3p, mmu-miR-706,
mmu-miR-9-5p
